Organism: Mus musculus
Source: TransmiR v3, ChIP-seq

Level 1: binding at a predicted promoter (2):
mmu-mir-7685 mmu-mir-101c

Transcription factor: Rarb (retinoic acid receptor, beta)
